Disease: autosomal dominant Robinow syndrome 2
Species: Homo sapiens
Database: GenCC gene-disease validity submissions
Identifier: MONDO:0014591

Genes (1):
- DVL1 (dishevelled segment polarity protein 1): strong (autosomal dominant, Labcorp Genetics (formerly Invitae)) PMID:9298901 PMID:25817014; definitive (autosomal dominant, G2P) PMID:25817016; strong (autosomal dominant, PanelApp Australia) PMID:25817014 PMID:25817016
